Organism: Mus musculus
Source: Alliance of Genome Resources disease annotations
Evidence codes: IEA electronic annotation

Associated genes (3):
- Alb (albumin): marker via orthology, IEA based on ALB (Hsa)
- Igf1r (insulin-like growth factor I receptor): marker via orthology, IEA based on IGF1R (Hsa)
- Egf (epidermal growth factor): implicated via orthology, IEA based on EGF (Hsa)

Disease: Zollinger-Ellison syndrome
A syndrome that is characterized by the development of a one or more tumors (gastrinoma) in the pancreas, duodenum, or both that secrete excessive levels of gastrin, a hormone that stimulates production of acid by the stomach.
Identifier: DOID:0050782
Parent terms: is a peptic ulcer disease; is a stomach disease; is a Paraneoplastic Endocrine Syndromes; is a Gastrointestinal Neoplasms
